Organism: Homo sapiens
Source: miEAA, miRWalk GO mature

microRNAs (27):
hsa-miR-34a-5p hsa-miR-214-3p hsa-miR-375-3p hsa-miR-146b-5p hsa-miR-744-3p hsa-miR-335-5p hsa-miR-197-3p hsa-miR-16-5p hsa-miR-18a-5p hsa-miR-1-3p hsa-miR-146a-5p hsa-miR-340-5p hsa-miR-26b-5p hsa-miR-125b-5p hsa-miR-155-5p hsa-miR-21-5p hsa-miR-744-5p hsa-miR-103a-3p hsa-miR-331-3p hsa-miR-124-3p hsa-miR-1226-5p hsa-miR-33a-5p hsa-miR-10a-5p hsa-miR-100-5p hsa-miR-324-5p
hsa-miR-505-3p hsa-miR-24-3p

microRNA set: GO0050870 positive regulation of t cell activation
